paraxial mesoderm development
Homo sapiens, Harmonizome dataset GO Biological Process Annotations 2015

The process whose specific outcome is the progression of the paraxial mesoderm over time, from its formation to the mature structure. The paraxial mesoderm is the mesoderm located bilaterally adjacent to the notochord and neural tube. (Gene Ontology, GO_0048339)

Link: http://amigo.geneontology.org/amigo/term/GO:0048339
Set type: biological process

Genes (7):
DLL3, EPB41L5, FGFR1, NUP133, TCF15, TEAD2, YAP1
